# lung development

Organism: Xenopus tropicalis
Source: Gene Ontology annotations
Aspect: biological process
Evidence codes: IBA biological aspect of ancestor; IEA electronic annotation

The process whose specific outcome is the progression of the lung over time, from its formation to the mature structure. In all air-breathing vertebrates the lungs are developed from the ventral wall of the oesophagus as a pouch which divides into two sacs. In amphibians and many reptiles the lungs retain very nearly this primitive sac-like character, but in the higher forms the connection with the esophagus becomes elongated into the windpipe and the inner walls of the sacs become more and more divided, until, in the mammals, the air spaces become minutely divided into tubes ending in small air cells, in the walls of which the blood circulates in a fine network of capillaries. In mammals the lungs are more or less divided into lobes, and each lung occupies a separate cavity in the thorax.

Genes annotated directly (2):
- bmpr2 (bone morphogenetic protein receptor type II): acts upstream of or within, IEA
- epas1 (endothelial PAS domain protein 1): involved in, IBA

Further genes annotated to more specific terms (1):
- tcf21 (transcription factor 21)

Identifier: GO:0030324
Parent terms: is a animal organ development; part of respiratory tube development; part of respiratory system development
Child terms with annotated genes: lung morphogenesis (1); lung vasculature development (1); bronchiole development (1)
